Organism: Homo sapiens
Source: Harmonizome dataset GeneRIF Biological Term Annotations
Set type: biological term
Association: gene-biological term associations from literature-supported statements describing functions of genes
Measurement: association by literature curation

Genes (97):
- ACKR1 (atypical chemokine receptor 1 (Duffy blood group))
- ACSM4 (acyl-CoA synthetase medium chain family member 4)
- AICDA (activation induced cytidine deaminase)
- AIPL1 (AIP like 1 HSP90 co-chaperone)
- APOBEC3B (apolipoprotein B mRNA editing enzyme catalytic subunit 3B)
- APOBEC3G (apolipoprotein B mRNA editing enzyme catalytic subunit 3G)
- ARHGAP44 (Rho GTPase activating protein 44)
- CCL18 (C-C motif chemokine ligand 18)
- CCL19 (C-C motif chemokine ligand 19)
- CCL3L1 (C-C motif chemokine ligand 3 like 1)
- CCL4 (C-C motif chemokine ligand 4)
- CCL5 (C-C motif chemokine ligand 5)
- CCR2 (C-C motif chemokine receptor 2)
- CCR5 (C-C motif chemokine receptor 5)
- CD209 (CD209 molecule)
- CD274 (CD274 molecule)
- CD4 (CD4 molecule)
- CD47 (CD47 molecule)
- CDH1 (cadherin 1)
- CDK9 (cyclin dependent kinase 9)
- CEBPB (CCAAT enhancer binding protein beta)
- CHRNA3 (cholinergic receptor nicotinic alpha 3 subunit)
- CRP (C-reactive protein)
- CTNNB1 (catenin beta 1)
- CUL5 (cullin 5)
- CXCL10 (C-X-C motif chemokine ligand 10)
- CXCL11 (C-X-C motif chemokine ligand 11)
- CXCL12 (C-X-C motif chemokine ligand 12)
- CXCR4 (C-X-C motif chemokine receptor 4)
- CXCR6 (C-X-C motif chemokine receptor 6)
- CYBA (cytochrome b-245 alpha chain)
- CYP3A4 (cytochrome P450 family 3 subfamily A member 4)
- DAPK1 (death associated protein kinase 1)
- DDB1 (damage specific DNA binding protein 1)
- ERCC2 (ERCC excision repair 2, TFIIH core complex helicase subunit)
- FAS (Fas cell surface death receptor)
- FASLG (Fas ligand)
- FN1 (fibronectin 1)
- G6PD (glucose-6-phosphate dehydrogenase)
- GLRA1 (glycine receptor alpha 1)
- GNAQ (G protein subunit alpha q)
- GOLM1 (golgi membrane protein 1)
- GSK3B (glycogen synthase kinase 3 beta)
- HAVCR1 (hepatitis A virus cellular receptor 1)
- HLA-B (major histocompatibility complex, class I, B)
- HLA-C (major histocompatibility complex, class I, C)
- HLA-G (major histocompatibility complex, class I, G)
- IFNG (interferon gamma)
- IGF1 (insulin like growth factor 1)
- IL10 (interleukin 10)
- IL10RA (interleukin 10 receptor subunit alpha)
- IL18 (interleukin 18)
- IL2 (interleukin 2)
- IL21 (interleukin 21)
- IL4 (interleukin 4)
- IL6 (interleukin 6)
- IL7 (interleukin 7)
- IL7R (interleukin 7 receptor)
- LEP (leptin)
- LRP1 (LDL receptor related protein 1)
- MAPK14 (mitogen-activated protein kinase 14)
- MAPK8 (mitogen-activated protein kinase 8)
- MBL2 (mannose binding lectin 2)
- MEF2C (myocyte enhancer factor 2C)
- MIR494 (microRNA 494)
- MTOR (mechanistic target of rapamycin kinase)
- NKX2-2 (NK2 homeobox 2)
- NR3C1 (nuclear receptor subfamily 3 group C member 1)
- NUP98 (nucleoporin 98 and 96 precursor)
- PAK2 (p21 (RAC1) activated kinase 2)
- PARD3B (par-3 family cell polarity regulator beta)
- PCNA (proliferating cell nuclear antigen)
- PLAUR (plasminogen activator, urokinase receptor)
- PLG (plasminogen)
- PROX1 (prospero homeobox 1)
- PTN (pleiotrophin)
- RAC1 (Rac family small GTPase 1)
- RP2 (RP2 activator of ARL3 GTPase)
- RPRD1B (regulation of nuclear pre-mRNA domain containing 1B)
- SFTPD (surfactant protein D)
- SLC1A2 (solute carrier family 1 member 2)
- SLCO1B1 (solute carrier organic anion transporter family member 1B1)
- SLPI (secretory leukocyte peptidase inhibitor)
- SNAI2 (snail family transcriptional repressor 2)
- SRSF6 (serine and arginine rich splicing factor 6)
- THBS1 (thrombospondin 1)
- THY1 (Thy-1 cell surface antigen)
- TLR7 (toll like receptor 7)
- TLR9 (toll like receptor 9)
- TNFRSF13C (TNF receptor superfamily member 13C)
- TNPO3 (transportin 3)
- TP53 (tumor protein p53)
- TRG (T cell receptor gamma locus)
- TSG101 (tumor susceptibility 101)
- UGGT1 (UDP-glucose glycoprotein glucosyltransferase 1)
- VDR (vitamin D receptor)
- YBX1 (Y-box binding protein 1)

Gene set: aids
A syndrome resulting from the acquired deficiency of cellular immunity caused by the human immunodeficiency virus (HIV). It is characterized by the reduction of the Helper T-lymphocytes in the peripheral blood and the lymph nodes. Symptoms include generalized lymphadenopathy, fever, weight loss, and chronic diarrhea. Patients with AIDS are especially susceptible to opportunistic infections (usually pneumocystis carinii pneumonia, cytomegalovirus (CMV) infections, tuberculosis, candida infections, and cryptococcosis), and the development of malignant neoplasms (usually non-Hodgkin's lymphoma and Kaposi's sarcoma). The human immunodeficiency virus is transmitted through sexual contact, sharing of contaminated needles, or transfusion of contaminated blood.. An acquired defect of cellular immunity associated with infection by the human immunodeficiency virus (HIV), a CD4-positive T-lymphocyte count under 200 cells/microliter or less than 14% of total lymphocytes, and increased susceptibility to opportunistic infections and malignant neoplasms. Clinical manifestations also include emaciation (wasting) and dementia. These elements reflect criteria for AIDS as defined by the CDC in 1993.|A syndrome resulting from the acquired deficiency of cellular immunity caused by the human immunodeficiency virus (HIV). It is characterized by the reduction of the Helper T-lymphocytes in the peripheral blood and the lymph nodes. Symptoms include generalized lymphadenopathy, fever, weight loss, and chronic diarrhea. Patients with AIDS are especially susceptible to opportunistic infections (usually pneumocystis carinii pneumonia, cytomegalovirus (CMV) infections, tuberculosis, candida infections, and cryptococcosis), and the development of malignant neoplasms (usually non-Hodgkin's lymphoma and Kaposi's sarcoma). The human immunodeficiency virus is transmitted through sexual contact, sharing of contaminated needles, or transfusion of contaminated blood. -- 2004|Acquired immunodeficiency syndrome is a HIV infection consisting of a disease of the human immune system that is characterized cytologically especially by a reduction in the numbers of CD4-bearing helper T cells to 20 percent or less of normal thereby rendering the subject highly vulnerable to life-threatening conditions (as Pneumocystis carinii pneumonia) and to some that become life threatening (as Kaposi's sarcoma) and that is caused by infection with HIV commonly transmitted in infected blood especially during illicit intravenous drug use and in bodily secretions (as semen) during sexual intercourse.|An HIV infectious disease that is a characterized cytologically by a reduction in the numbers of CD4-bearing helper T cells to 20 percent or less of normal thereby rendering the subject highly vulnerable to life-threatening conditions (as Pneumocystis carinii pneumonia) and to some that become life threatening (as Kaposi's sarcoma) and that is caused by infection with HIV commonly transmitted in infected blood especially during illicit intravenous drug use and in bodily secretions (as semen) during sexual intercourse.|A syndrome resulting from the acquired deficiency of cellular immunity caused by the human immunodeficiency virus (HIV). It is characterized by the reduction of the Helper T-lymphocytes in the peripheral blood and the lymph nodes. Symptoms include generalized lymphadenopathy, fever, weight loss, and chronic diarrhea. Patients with AIDS are especially susceptible to opportunistic infections (usually pneumocystis carinii pneumonia, cytomegalovirus (CMV) infections, tuberculosis, candida infections, and cryptococcosis), and the development of malignant neoplasms (usually non-Hodgkin's lymphoma and Kaposi's sarcoma). The human immunodeficiency virus is transmitted through sexual contact, sharing of contaminated needles, or transfusion of contaminated blood.|A Human immunodeficiency virus infectious disease that results_in reduction in the numbers of CD4-bearing helper T cells below 200 per µL of blood or 14% of all lymphocytes thereby rendering the subject highly vulnerable to life-threatening infections and cancers, has_agent Human immunodeficiency virus 1 or has_agent Human immunodeficiency virus 2, which are transmitted_by sexual contact, transmitted_by transfer of blood, semen, vaginal fluid, pre-ejaculate, or breast milk, transmitted_by congenital method, and transmitted_by contaminated needles. Opportunistic infections are common in people with AIDS. (Experimental Factor Ontology, EFO_0000765)
